Organism: Pseudomonas aeruginosa PAO1
Source: Gene Ontology annotations
Aspect: molecular function
Evidence codes: IEA electronic annotation

Genes annotated directly (1):
- glnE (bifunctional glutamine-synthetase adenylyltransferase/deadenyltransferase): enables, IEA

GO term: [glutamine synthetase]-adenylyl-L-tyrosine phosphorylase activity
Catalysis of the reaction: [glutamine synthetase]-O(4)-(5'-adenylyl)-L-tyrosine + phosphate = [glutamine synthetase]-L-tyrosine + ADP.
Identifier: GO:0047388
Synonyms: adenylyl(glutamine synthetase) hydrolase activity; adenylyl-[glutamate-ammonia ligase] hydrolase activity; adenylyl-glutamate-ammonia ligase hydrolase activity; adenylyl-glutamine-synthetasehydrolase activity; adenylyl-L-glutamate:ammonia ligase (ADP-forming) adenylylhydrolase activity
Parent terms: is a nucleotidyltransferase activity; is a catalytic activity, acting on a protein
